Organism: Homo sapiens
Source: Enrichr library Rummagene signatures
Set type: gene sets mined from supplementary tables of open-access papers
Resource: https://rummagene.com/

Labelled down (62):
- MRM2 (mitochondrial rRNA methyltransferase 2)
- THBS2 (thrombospondin 2)
- TSTD1 (thiosulfate sulfurtransferase like domain containing 1)
- LYVE1 (lymphatic vessel endothelial hyaluronan receptor 1)
- ILDR2 (immunoglobulin like domain containing receptor 2)
- DNAAF4 (dynein axonemal assembly factor 4)
- JADE3 (jade family PHD finger 3)
- THBS1 (thrombospondin 1)
- AADACL2 (arylacetamide deacetylase like 2)
- MUL1 (mitochondrial E3 ubiquitin protein ligase 1)
- ZMYM4 (zinc finger MYM-type containing 4)
- MAP3K20 (mitogen-activated protein kinase kinase kinase 20)
- ADAMDEC1 (ADAM like decysin 1)
- PUS10 (pseudouridine synthase 10)
- SPCS3 (signal peptidase complex subunit 3)
- PLPP3 (phospholipid phosphatase 3)
- EZR (ezrin)
- KLHL13 (kelch like family member 13)
- MSL2 (MSL complex subunit 2)
- MMP23B (matrix metallopeptidase 23B)
- MYRF (myelin regulatory factor)
- VCAN (versican)
- SWT1 (SWT1 RNA endoribonuclease homolog)
- IRX5 (iroquois homeobox 5)
- TNFSF10 (TNF superfamily member 10)
- PLPP1 (phospholipid phosphatase 1)
- CEP120 (centrosomal protein 120)
- FBLN2 (fibulin 2)
- B9D1 (B9 domain containing 1)
- SARAF (store-operated calcium entry associated regulatory factor)
- LPCAT1 (lysophosphatidylcholine acyltransferase 1)
- DNAH12 (dynein axonemal heavy chain 12)
- OVOL3 (ovo like zinc finger 3)
- SERPINI1 (serpin family I member 1)
- UBR5 (ubiquitin protein ligase E3 component n-recognin 5)
- XPOT (exportin for tRNA)
- FGF18 (fibroblast growth factor 18)
- PDE5A (phosphodiesterase 5A)
- FLNA (filamin A)
- PGR (progesterone receptor)
- KDM3A (lysine demethylase 3A)
- FLNC (filamin C)
- TMX3 (thioredoxin related transmembrane protein 3)
- FBN1 (fibrillin 1)
- MTRES1 (mitochondrial transcription rescue factor 1)
- NAA35 (N-alpha-acetyltransferase 35, NatC auxiliary subunit)
- PNPLA2 (patatin like domain 2, triacylglycerol lipase)
- SLC5A7 (solute carrier family 5 member 7)
- FKBP3 (FKBP prolyl isomerase 3)
- NAA15 (N-alpha-acetyltransferase 15, NatA auxiliary subunit)
- POC1A (POC1 centriolar protein A)
- ZC3HAV1L (ZC3HAV1 like)
- CCNT2 (cyclin T2)
- PAPOLB (poly(A) polymerase beta)
- MYO19 (myosin XIX)
- TRNAU1AP (tRNA selenocysteine 1 associated protein 1)
- SEMA3C (semaphorin 3C)
- ZNF217 (zinc finger protein 217)
- CTC1 (CST telomere replication complex component 1)
- TKT (transketolase)
- SLC8A3 (solute carrier family 8 member A3)
- CHRDL1 (chordin like 1)

Set: PMC7892974-Table 9.XLSX-down F-AF Vs L-AF-Unnamed 19
Study: PMC7892974
